microRNA set: NAMPTP1
Species: Homo sapiens
Database: miEAA, miRTarBase mature

microRNAs (1):
- hsa-miR-218-5p
